Coffin-Siris syndrome 5
Homo sapiens, Rat Genome Database disease ontology annotations

A Coffin-Siris syndrome characterized by delayed psychomotor development, intellectual disability, coarse facial features, and hypoplasia of the distal phalanges, particularly the fifth digit that has material basis in heterozygous mutation in the SMARCE1 gene on chromosome 17q21.2.

Identifier: DOID:0112368
Synonyms: CSS5
Parent terms: is a Coffin-Siris syndrome
Evidence codes: IAGP association of genotype and phenotype

Genes annotated directly (1):
- SMARCE1 (SWI/SNF related BAF chromatin remodeling complex subunit E1): IAGP from ClinVar; IAGP from OMIM; IAGP from ClinVar PMID:23929686; 2 more
